Organism: Homo sapiens
Source: Harmonizome dataset GO Biological Process Annotations 2025
Set type: biological process
Association: gene-biological process associations from curated gene annotations
Measurement: association by literature curation

Genes (7):
DIO2 EEFSEC SARS1 SECISBP2 SELENOT SEPSECS TRNAU1AP

Gene set: translational readthrough
The continuation of translation beyond a stop codon by the use of a special tRNA that recognizes the UAG and UGA codons as modified amino acids, rather than as termination codons. (Gene Ontology, GO_0006451)
Link: http://amigo.geneontology.org/amigo/term/GO:0006451
